Organism: Homo sapiens
Source: Harmonizome dataset HMDB Metabolites of Enzymes
Set type: metabolite
Association: protein-metabolite associations by manual literature curation
Measurement: association by literature curation

Genes (34):
- APOA1 (apolipoprotein A1)
- APOA4 (apolipoprotein A4)
- APOA5 (apolipoprotein A5)
- APOB (apolipoprotein B)
- APOC3 (apolipoprotein C3)
- APOE (apolipoprotein E)
- CD36 (CD36 molecule (CD36 blood group))
- CEL (carboxyl ester lipase)
- CES1 (carboxylesterase 1)
- CETP (cholesteryl ester transfer protein)
- CPT1A (carnitine palmitoyltransferase 1A)
- CPT1B (carnitine palmitoyltransferase 1B)
- CPT2 (carnitine palmitoyltransferase 2)
- DGAT1 (diacylglycerol O-acyltransferase 1)
- DGAT2 (diacylglycerol O-acyltransferase 2)
- LIPA (lipase A, lysosomal acid type)
- LIPC (lipase C, hepatic type)
- LIPE (lipase E, hormone sensitive type)
- LIPF (lipase F, gastric type)
- LIPG (lipase G, endothelial type)
- LPL (lipoprotein lipase)
- MGLL (monoglyceride lipase)
- MOGAT1 (monoacylglycerol O-acyltransferase 1)
- MOGAT2 (monoacylglycerol O-acyltransferase 2)
- MOGAT3 (monoacylglycerol O-acyltransferase 3)
- MTTP (microsomal triglyceride transfer protein)
- P4HB (prolyl 4-hydroxylase subunit beta)
- PLB1 (phospholipase B1)
- PNLIP (pancreatic lipase)
- PNLIPRP1 (pancreatic lipase related protein 1)
- PNLIPRP2 (pancreatic lipase related protein 2 (gene/pseudogene))
- PNPLA3 (patatin like domain 3, 1-acylglycerol-3-phosphate O-acyltransferase)
- PNPLA4 (patatin like domain 4, phospholipase and triacylglycerol lipase)
- SLC27A1 (solute carrier family 27 member 1)

Gene list: TG(15:0/18:4(6Z,9Z,12Z,15Z)/15:0)
Link: http://www.hmdb.ca/metabolites/HMDB43656
